Set: guk1
Organism: Homo sapiens
Source: Harmonizome dataset GeneRIF Biological Term Annotations
Set type: biological term
Association: gene-biological term associations from literature-supported statements describing functions of genes
Measurement: association by literature curation
guanylate kinase 1. The protein encoded by this gene is an enzyme that catalyzes the transfer of a phosphate group from ATP to guanosine monophosphate (GMP) to form guanosine diphosphate (GDP). The encoded protein is thought to be a good target for cancer chemotherapy. Several transcript variants encoding different isoforms have been found for this gene. [provided by RefSeq, Jun 2011] (NCBI Entrez Gene Database, 2987)

Genes (2):
HGS, GUK1
